Organism: Homo sapiens
Source: GenCC gene-disease validity submissions

Genes (1):
- CNOT3 (CCR4-NOT transcription complex subunit 3): moderate (autosomal dominant, Ambry Genetics); strong (autosomal dominant, Labcorp Genetics (formerly Invitae)) PMID:22495309 PMID:25363768; definitive (autosomal dominant, G2P) PMID:31201375 PMID:32720325

Disease: intellectual developmental disorder with speech delay, autism, and dysmorphic facies
Identifier: MONDO:0032864
